Organism: Danio rerio
Source: Gene Ontology annotations
Aspect: molecular function
Evidence codes: IEA electronic annotation; ISS sequence or structural similarity

Genes annotated directly (1):
- jmjd4 (jumonji domain containing 4): enables, ISS; IEA

GO term: peptidyl-lysine 4-dioxygenase activity
Catalysis of the reaction: protein L-lysine + 2-oxoglutarate + O2 = protein 4-hydroxy-L-lysine + succinate + CO2.
Identifier: GO:0106156
Parent terms: is a 2-oxoglutarate-dependent dioxygenase activity; is a catalytic activity, acting on a protein
